# diphthamide deficiency syndrome 2

Organism: Rattus norvegicus
Source: Alliance of Genome Resources disease annotations
Evidence codes: IEA electronic annotation

A diphthamide deficiency syndrome that has material basis in homozygous or compound heterozygous mutations in the DPH2 gene on chromosome 1p34.1.

Associated genes (1):
- Dph2 (diphthamide biosynthesis 2): implicated via orthology, IEA based on DPH2 (Hsa)

Identifier: DOID:0070478
Synonyms: DEDSSH2; developmental delay with short stature, dysmorphic facial features, and sparse hair 2
Parent terms: is a diphthamide deficiency syndrome; is a Facies
